FOXD2 (Homo sapiens): relations recorded in MSigDB transcription factor motif sets

FOXD2 has its expression controlled by HSF1; MAZ; RUNX1; SP1.